Organism: Caenorhabditis elegans
Source: WormEnrichr library Coexpression Predicted GO Molecular Function 2018
Set type: genes predicted for the term from their co-expression with genes already linked to it

Genes (131):
sma-10 cpr-6 cyp-33C7 cpr-4 cyp-34A8 K12H4.7 dach-1 F19C7.2 gcp-2.1 asp-4 ctsa-1.1 fat-6 Y32F6A.5 glna-1 kgb-2 asp-1 ugt-44 ech-7 ads-1 asp-2 asp-6 C31H5.6 pcp-1 F56F10.1 acl-7
hmit-1.3 Y92H12A.2 fce-1 amt-4 R09F10.1 kcc-1 ceeh-2 C27A7.5 tbc-14 spp-5 eppl-1 alh-1 fat-4 spp-1 ctl-2 gcst-1 men-1 asp-3 ivd-1 cyp-34A9 best-7 tpi-1 klo-1 ugt-17 gldc-1
oatr-1 cyp-35A2 dhs-3 F32H5.1 csq-1 acox-1.4 F35C8.5 cest-1.2 exc-15 Y47G6A.5 abt-4 gta-1 ctsa-1.2 aco-2 ctsa-2 Y51B9A.9 tba-7 cgt-2 ipla-1 cpr-9 Y32F6A.4 gba-4 vha-6 ipgm-1 sec-23
glc-1 elo-6 obr-1 rme-1 cest-2.2 osm-11 nuo-5 D2030.2 lipl-5 pgp-3 smf-3 cyp-33C9 Y7A5A.1 alh-11 spl-3 fat-2 pgp-11 gba-1 F11F1.1 anp-1 ges-1 glt-1 AC3.5 B0303.11 fshr-1
K02F3.2 zipt-2.1 cest-13 itr-1 Y105C5A.24 C38H2.2 asp-5 kdin-1 R08F11.1 rhr-1 pbo-4 srp-6 C26B9.5 W03D8.8 lgmn-1 mrp-3 pck-2 inx-9 nhx-8 pmt-1 cpz-2 K07E3.4 ugt-6 spl-1 fard-1
cest-26 bcat-1 cpr-1 cpl-1 ltah-1.2 asm-2

Set: cysteine-type endopeptidase activity (GO:0004197)
